protein modification by small protein removal
Homo sapiens, Harmonizome dataset GO Biological Process Annotations 2015

A protein modification process in which one or more covalently attached groups of a small protein, such as ubiquitin or a ubiquitin-like protein, are removed from a target protein. (Gene Ontology, GO_0070646)

Link: http://amigo.geneontology.org/amigo/term/GO:0070646
Set type: biological process

Genes (111):
- ASXL1 (ASXL transcriptional regulator 1)
- ATXN3 (ataxin 3)
- ATXN3L (ataxin 3 like)
- ATXN7 (ataxin 7)
- ATXN7L3 (ataxin 7 like 3)
- BABAM1 (BRISC and BRCA1 A complex member 1)
- BAP1 (BRCA1 associated deubiquitinase 1)
- BRCC3 (BRCA1/BRCA2-containing complex subunit 3)
- COPS2 (COP9 signalosome subunit 2)
- COPS3 (COP9 signalosome subunit 3)
- COPS4 (COP9 signalosome subunit 4)
- COPS5 (COP9 signalosome subunit 5)
- COPS6 (COP9 signalosome subunit 6)
- COPS7A (COP9 signalosome subunit 7A)
- COPS7B (COP9 signalosome subunit 7B)
- COPS8 (COP9 signalosome subunit 8)
- CYLD (CYLD lysine 63 deubiquitinase)
- EIF3F (eukaryotic translation initiation factor 3 subunit F)
- ENY2 (ENY2 transcription and export complex 2 subunit)
- FAM76B (family with sequence similarity 76 member B)
- GPS1 (G protein pathway suppressor 1)
- JOSD2 (Josephin domain containing 2)
- KAT2A (lysine acetyltransferase 2A)
- MYSM1 (Myb like, SWIRM and MPN domains 1)
- OTUB1 (OTU deubiquitinase, ubiquitin aldehyde binding 1)
- OTUB2 (OTU deubiquitinase, ubiquitin aldehyde binding 2)
- OTUD1 (OTU deubiquitinase 1)
- OTUD3 (OTU deubiquitinase 3)
- OTUD4 (OTU deubiquitinase 4)
- OTUD5 (OTU deubiquitinase 5)
- OTUD6A (OTU deubiquitinase 6A)
- OTUD7A (OTU deubiquitinase 7A)
- OTUD7B (OTU deubiquitinase 7B)
- OTULIN (OTU deubiquitinase with linear linkage specificity)
- PSMD14 (proteasome 26S subunit, non-ATPase 14)
- SENP1 (SUMO specific peptidase 1)
- SENP2 (SUMO specific peptidase 2)
- SENP6 (SUMO specific peptidase 6)
- SENP8 (SUMO peptidase family member, NEDD8 specific)
- STAMBP (STAM binding protein)
- SUPT3H (SPT3 homolog, SAGA and STAGA complex component)
- TAF10 (TATA-box binding protein associated factor 10)
- TNFAIP3 (TNF alpha induced protein 3)
- TOR1A (torsin family 1 member A)
- TRRAP (transformation/transcription domain associated protein)
- UCHL1 (ubiquitin C-terminal hydrolase L1)
- UCHL5 (ubiquitin C-terminal hydrolase L5)
- UIMC1 (ubiquitin interaction motif containing 1)
- USP1 (ubiquitin specific peptidase 1)
- USP10 (ubiquitin specific peptidase 10)
- USP11 (ubiquitin specific peptidase 11)
- USP12 (ubiquitin specific peptidase 12)
- USP13 (ubiquitin specific peptidase 13)
- USP14 (ubiquitin specific peptidase 14)
- USP15 (ubiquitin specific peptidase 15)
- USP16 (ubiquitin specific peptidase 16)
- USP17L10 (ubiquitin specific peptidase 17 like family member 10)
- USP17L11 (ubiquitin specific peptidase 17 like family member 11)
- USP17L12 (ubiquitin specific peptidase 17 like family member 12)
- USP17L13 (ubiquitin specific peptidase 17 like family member 13)
- USP17L17 (ubiquitin specific peptidase 17 like family member 17)
- USP17L18 (ubiquitin specific peptidase 17 like family member 18)
- USP17L19 (ubiquitin specific peptidase 17 like family member 19)
- USP17L2 (ubiquitin specific peptidase 17 like family member 2)
- USP17L20 (ubiquitin specific peptidase 17 like family member 20)
- USP17L21 (ubiquitin specific peptidase 17 like family member 21)
- USP17L22 (ubiquitin specific peptidase 17 like family member 22)
- USP17L5 (ubiquitin specific peptidase 17 like family member 5)
- USP18 (ubiquitin specific peptidase 18)
- USP19 (ubiquitin specific peptidase 19)
- USP2 (ubiquitin specific peptidase 2)
- USP20 (ubiquitin specific peptidase 20)
- USP21 (ubiquitin specific peptidase 21)
- USP22 (ubiquitin specific peptidase 22)
- USP24 (ubiquitin specific peptidase 24)
- USP25 (ubiquitin specific peptidase 25)
- USP26 (ubiquitin specific peptidase 26)
- USP28 (ubiquitin specific peptidase 28)
- USP29 (ubiquitin specific peptidase 29)
- USP3 (ubiquitin specific peptidase 3)
- USP30 (ubiquitin specific peptidase 30)
- USP31 (ubiquitin specific peptidase 31)
- USP32 (ubiquitin specific peptidase 32)
- USP33 (ubiquitin specific peptidase 33)
- USP34 (ubiquitin specific peptidase 34)
- USP35 (ubiquitin specific peptidase 35)
- USP36 (ubiquitin specific peptidase 36)
- USP37 (ubiquitin specific peptidase 37)
- USP38 (ubiquitin specific peptidase 38)
- USP4 (ubiquitin specific peptidase 4)
- USP40 (ubiquitin specific peptidase 40)
- USP42 (ubiquitin specific peptidase 42)
- USP43 (ubiquitin specific peptidase 43)
- USP44 (ubiquitin specific peptidase 44)
- USP45 (ubiquitin specific peptidase 45)
- USP46 (ubiquitin specific peptidase 46)
- USP47 (ubiquitin specific peptidase 47)
- USP48 (ubiquitin specific peptidase 48)
- USP49 (ubiquitin specific peptidase 49)
- USP5 (ubiquitin specific peptidase 5)
- USP51 (ubiquitin specific peptidase 51)
- USP6 (ubiquitin specific peptidase 6)
- USP7 (ubiquitin specific peptidase 7)
- USP8 (ubiquitin specific peptidase 8)
- USP9X (ubiquitin specific peptidase 9 X-linked)
- USP9Y (ubiquitin specific peptidase 9 Y-linked)
- USPL1 (ubiquitin specific peptidase like 1)
- VCPIP1 (valosin containing protein interacting protein 1)
- WDR48 (WD repeat domain 48)
- YOD1 (YOD1 deubiquitinase)
- ZRANB1 (zinc finger RANBP2-type containing 1)
